GO term: NatC complex
Species: Rattus norvegicus
Database: Gene Ontology annotations
Description: A conserved complex that catalyzes the transfer of an acetyl group to the N-terminal residue of a protein acceptor molecule that has a Met-Ile, Met-Leu, Met-Trp, or Met-Phe N-terminus. In Saccharomyces the complex includes Mak3p, Mak10p, and Mak31p.
Identifier: GO:0031417
Synonyms: N-terminal acetyltransferase C complex
Parent terms: is a N-terminal protein acetyltransferase complex
Aspect: cellular component
Evidence codes: IBA biological aspect of ancestor; IEA electronic annotation; ISO sequence orthology; ISS sequence or structural similarity

Genes annotated directly (3):
- Naa30 (N(alpha)-acetyltransferase 30, NatC catalytic subunit): part of, IBA; IEA; ISO
- Naa35 (N(alpha)-acetyltransferase 35, NatC auxiliary subunit): part of, IEA; ISS; IBA; ISO
- Naa38 (N(alpha)-acetyltransferase 38, NatC auxiliary subunit): part of, IEA; ISO
